Organism: Mus musculus
Source: Gene Ontology annotations
Aspect: biological process
Evidence codes: ISS sequence or structural similarity

Genes annotated directly (2):
- Ap4m1 (adaptor-related protein complex AP-4, mu 1): involved in, ISS
- Rab10 (RAB10, member RAS oncogene family): involved in, ISS

GO term: protein localization to basolateral plasma membrane
Any process in which a protein is transported to, or maintained in, basolateral regions of the plasma membrane.
Identifier: GO:1903361
Synonyms: basolateral protein localization; protein localisation in basolateral plasma membrane; protein localisation to basolateral plasma membrane; protein localization in basolateral plasma membrane
Parent terms: is a protein localization to membrane; is a protein localization to cell periphery
